Transcription factor: AHDC1 (AT-hook DNA binding motif containing 1)
Species: Homo sapiens
Database: ChEA3 tissue library, pancreas
Content: genes co-expressed with the factor in samples of this tissue

Co-expressed genes (300):
CIC, RAI1, ATN1, PGAP6, FBRS, ZNF316, AGAP3, PRR12, ACAP3, ULK1, CTBP1, ERF, PACS2, LZTS2, RAB11FIP3, MGRN1, RFX1, GLIS2, VWA1, PIGQ, NAA60, WDR24, TESK1, PKD1, BICRA,
MED25, ZNF579, ZNF213, CDC42BPG, FBRSL1, ZNF865, DOT1L, MNT, PLEKHH3, CSNK1D, KMT2B, DENND4B, RALGDS, MTSS2, ZNF513, CRTC1, PPP1R12C, ZBTB7B, ZNF444, FOXP4, STRN4, TBC1D10B, RAB40C, TMEM184B, FZR1,
SKI, USP20, PIP5K1C, NUMBL, INPP5E, COQ8B, DMWD, PTOV1, PLXNA3, EME2, PTPN23, SCAF1, ZSWIM8, RHOT2, DVL3, PKD1P6, ARHGEF10L, CSNK1G2, CNOT12, LDB1, REXO1, SH3GLB2, MARK2, SRRM2, NCKAP5L,
SLC39A13, MAU2, PFKL, ARHGEF17, SUN2, ARHGEF16, AKAP17A, GNA11, SEMA4C, SGSM2, FHIP2B, ZNF205, BCAR1, MARK4, INTS11, ANAPC2, CLCN7, ZNF358, SH2B1, DGKQ, CASKIN2, MIB2, TMEM259, DVL1, ARHGAP33,
CFAP410, TLE2, TBC1D17, PHRF1, MAPK8IP3, LMTK3, CAPN10, RP5-1187M17.10, EPS8L2, RP11-1212A22.1, DOCK6, MAP2K7, NELFA, MIDN, CCDC120, ZMIZ2, AP3D1, BTBD2, WIZ, TLE5, UBALD1, SLC75A1, FBXW5, E4F1, HGS,
RAB11B, LRCH4, PLXNB2, SIGIRR, PICK1, MAP7D1, LMF2, SNAPC4, STK11, POLRMT, ATXN2L, NCOR2, CORO7, IFT140, AXIN1, CSNK1E, HIP1R, SIN3B, MAN2C1, CLASRP, PPP1R37, TSC2, PIM3, NUMA1, MINK1,
DMPK, C1orf159, CEP170B, KDM4B, ZBTB17, XAB2, ABCA2, POFUT2, ZNF219, SGSM3, ZER1, PI4KAP2, MTA1, MAP3K11, OTUD5, PPP6R1, SIX5, FHIP1B, MAN2B2, TAOK2, ZNF710, LRP1, FLYWCH1, PIDD1, OBSL1,
DAGLA, BRF1, CAMSAP3, SELENOO, KMT5C, TEAD3, RFNG, SLC38A10, NDOR1, ZNF598, KATNIP, ZDHHC8, JMJD7-PLA2G4B, SLC12A4, PRSS22, PLEKHM2, DGKZ, ZNF768, IL17RC, CARD10, AKAP8L, MED15, SBNO2, KIFC3, BRAT1,
MIER2, SYNGAP1, CAMTA2, FASTK, FIZ1, LENG8, FAAP100, PER1, SH3GL1, MLLT1, MBD3, ZDHHC1, TUBGCP6, TECPR1, LZTR1, ATP13A2, SPPL2B, FCHSD1, EGLN2, GTF2IRD1, SLC26A1, FBXL19, GAA, RGL2, INPPL1,
ANKRD13D, MAN2B1, REPIN1, CLSTN3, TRIM3, ZNF282, SLC25A29, EFEMP2, TP53I13, CCNL2, PNPLA2, FKBP8, TEPSIN, RNPEPL1, CACNB3, PLXNB1, GPC1, CASZ1, SCAMP4, PWWP2B, ARSA, TRAPPC14, ABHD17A, PML, SNRNP70,
EML3, ARFGAP1, CUEDC1, NPIPA1, RUSF1, CIAO3, DENND6B, SPSB3, TMEM129, CAPN15, PPP1R26, MROH1, AGRN, SF3A2, SEMA3F, WDR90, LPIN3, PHLDB1, KLC2, CCDC9, RARA, LEMD2, ARHGEF40, LRSAM1, MED24,
PCED1A, NFIC, ZSWIM4, CTDSP1, SRC, PHF1, LMBR1L, CNKSR1, ABCC10, GRK2, SBF1, WBP1, CACTIN, GRAMD1A, ATG16L2, CRAMP1, RNF44, OGFR, MIGA2, ESRP2, KLHL17, MZF1, DUS1L, DLGAP4, WDR81
